# LNC000093

Organism: Homo sapiens
Source: LncTarD

Positively regulated targets (1):
- RUNX1 (RUNX family transcription factor 1): Chronic myelogenous leukemia, ceRNA(miR-675-5p), chemosensitivity(+); PMID 34414175
